Phenotype: absent trigeminal nerve
Species: Mus musculus
Database: Mouse Genome Informatics, Mammalian Phenotype annotations of single-gene genotypes
Description: lack of the chief sensory nerve of the face and motor nerve of the muscles of mastication; has three major divisions: ophthalmic, maxillary and mandibular
Identifier: MP:0001066
Synonyms: absence of trigeminal nerve; absent CN-V nerve; absent fifth cranial nerve
Parent terms: is a abnormal trigeminal nerve morphology

Genes whose perturbation gives this phenotype (3):
- Nrg1 (neuregulin 1): Nrg1<tm1Cbm>/Nrg1<tm1Cbm> PMID:7477375; Nrg1<tm2Cbm>/Nrg1<tm2Cbm> PMID:7477375
- Gbx2 (gastrulation brain homeobox 2): Gbx2<tm1.1Mrt>/Gbx2<tm1.1Mrt> PMID:15996652
- Phox2b (paired-like homeobox 2b): Phox2b<tm1Jbr>/Phox2b<tm1Jbr> PMID:10704382
